GI-531453
Homo sapiens, Probes & Drugs

Targets (6):
- RORC (RAR related orphan receptor C): biochemical pActivity 5.2
- TP53 (tumor protein p53): biochemical pActivity 4.65
- CYP3A4 (cytochrome P450 family 3 subfamily A member 4): biochemical pActivity 4.6
- HSD17B10 (hydroxysteroid 17-beta dehydrogenase 10): biochemical pActivity 4.4
- KDM4E (lysine demethylase 4E): biochemical pActivity 4.55
- ALDH1A1 (aldehyde dehydrogenase 1 family member A1): biochemical pActivity 4.5
